# regulation of meiosis I spindle assembly checkpoint

Organism: Homo sapiens
Source: Gene Ontology annotations
Aspect: biological process
Evidence codes: ISS sequence or structural similarity

Any process that modulates the frequency, rate or extent of the meiosis I spindle assembly checkpoint.

Genes annotated directly (1):
- ZWINT (ZW10 interacting kinetochore protein): involved in, ISS

Identifier: GO:1905325
Parent terms: is a regulation of meiosis I; is a regulation of spindle checkpoint; is a regulation of metaphase/anaphase transition of meiotic cell cycle
Regulates: regulates meiosis I spindle assembly checkpoint signaling
